Organism: Homo sapiens
Source: Harmonizome dataset PFOCR Pathway Figure Associations 2023
Set type: pathway

Genes (11):
BDNF, CDK2, DNER, EGFL7, F3, MTOR, NUMB, RBPJ, SHH, SOX2, STAT3

Gene set: PMC3159580__F3
Not(ch) just development: Notch signalling in the adult brain (Pathway Figure Optical Character Recognition, )
Study: PMC3159580
Link: https://pfocr.wikipathways.org/figures/PMC3159580__F3.html
